Disease: splenic marginal zone lymphoma
Species: Mus musculus
Database: Alliance of Genome Resources disease annotations
Description: A marginal zone B-cell lymphocyte located in the spleen comprised of B-cells in place of white pulp.
Identifier: DOID:0050750
Synonyms: splenic lymphoma with villous lymphocytes; splenic marginal zone B-cell lymphoma
Parent terms: is a marginal zone lymphoma; is a bone marrow cancer; is a spleen cancer
Evidence codes: IEA electronic annotation

Associated genes (1):
- Cd79b (CD79B antigen): marker via orthology, IEA based on CD79B (Hsa)
